cfl1
Homo sapiens, Harmonizome dataset GeneRIF Biological Term Annotations

cofilin 1 (non-muscle). The protein encoded by this gene can polymerize and depolymerize F-actin and G-actin in a pH-dependent manner. Increased phosphorylation of this protein by LIM kinase aids in Rho-induced reorganization of the actin cytoskeleton. Cofilin is a widely distributed intracellular actin-modulating protein that binds and depolymerizes filamentous F-actin and inhibits the polymerization of monomeric G-actin in a pH-dependent manner. It is involved in the translocation of actin-cofilin complex from cytoplasm to nucleus.[supplied by OMIM, Apr 2004] (NCBI Entrez Gene Database, 1072)

Set type: biological term
Association: gene-biological term associations from literature-supported statements describing functions of genes
Measurement: association by literature curation

Genes (9):
- S100A11 (S100 calcium binding protein A11)
- PPP2CA (protein phosphatase 2 catalytic subunit alpha)
- ACTR3 (actin related protein 3)
- PRDX2 (peroxiredoxin 2)
- LIMK1 (LIM domain kinase 1)
- EWSR1 (EWS RNA binding protein 1)
- WASL (WASP like actin nucleation promoting factor)
- CFL1 (cofilin 1)
- HUNK (hormonally up-regulated Neu-associated kinase)
